Organism: Homo sapiens
Source: Alliance of Genome Resources disease annotations
Evidence codes: IAGP association of genotype and phenotype

Associated genes (1):
- UNC45B (unc-45 myosin chaperone B): implicated, IAGP

Disease: cataract 43
A cataract that has material basis in heterozygous mutation in the UNC45B gene on chromosome 17q12.
Identifier: DOID:0110259
Synonyms: CTRCT43
Parent terms: is a autosomal dominant disease; is a cataract
